Gene set: ptx3
Organism: Homo sapiens
Source: Harmonizome dataset GeneRIF Biological Term Annotations
Set type: biological term
Association: gene-biological term associations from literature-supported statements describing functions of genes
Measurement: association by literature curation
pentraxin 3, long.  (NCBI Entrez Gene Database, 5806)

Genes (35):
ACKR2, AKT1, APCS, AZU1, C1QA, C1QB, C1QC, CD209, CEBPD, CFH, CFHR1, CRP, FCN1, FCN2, FGF2, FPR2, IL1B, ITIH1, JUN, MAPK8, MBL2, MMP9, NFKB1, PIK3CA, PTX3,
SAA1, SHC1, TICAM1, TNF, TNFAIP6, TNFSF11, TNFSF12, TNNT2, TXNDC12, VDR
